PRKAA1 (Homo sapiens): relations recorded in curated interaction databases

PRKAA1 interacts with ABI1 (IntAct/BioGRID) [PMID 20368287]; ABI2 (IntAct/BioGRID) [PMID 25416956, 29892012]; ACACA (IntAct/BioGRID/HPRD) [PMID 7907095, 18480843, 23455922]; ACACB (BioGRID) [PMID 33961781]; ADIPOQ (BioGRID) [PMID 33961781]; AGAP2 (BioGRID) [PMID 30833542]; AHCY (BioGRID) [PMID 36736316]; AKR1A1 (BioGRID) [PMID 35271311]; ALDH1A2 (IntAct/BioGRID) [PMID 32707033]; AMER1 (BioGRID) [PMID 31900314]; AMOT (DIP) [PMID 25751139]; AMOTL1 (DIP) [PMID 25751139]; AMOTL2 (DIP) [PMID 25751139]; ANG (IntAct) [PMID 28777577]; AP5Z1 (BioGRID) [PMID 33961781]; ARMCX3 (BioGRID) [PMID 31900314]; ASPM (IntAct/BioGRID) [PMID 26496610]; ATP6V0D1 (BioGRID) [PMID 35831314]; ATP6V1A (BioGRID) [PMID 35831314]; ATP6V1B2 (BioGRID) [PMID 35831314]; AXIN1 (BioGRID) [PMID 31995728]; BAD (IntAct/BioGRID) [PMID 31980649]; BECN1 (BioGRID) [PMID 27304906, 33172060]; BHLHE40 (IntAct/BioGRID) [PMID 25416956]; BMT2 (BioGRID) [PMID 33961781].
PRKAA1 interacts with BRD4 (BioGRID) [PMID 29172540]; BRSK1 (BioGRID) [PMID 16306228]; BRSK2 (BioGRID) [PMID 16306228]; C9orf78 (BioGRID) [PMID 35241646]; CAB39 (HPRD) [PMID 8910387]; CALCOCO2 (BioGRID) [PMID 36736316]; CAMKK1 (BioGRID) [PMID 20801214]; CAMKK2 (BioGRID) [PMID 31995728]; CCDC8 (BioGRID) [PMID 24711643]; CCDC80 (BioGRID) [PMID 31900314]; CCDC85C (DIP) [PMID 25751139]; CCKBR (IntAct/BioGRID) [PMID 28514442, 33961781]; CCNF (BioGRID) [PMID 36114006]; CDC37 (IntAct/BioGRID/HPRD) [PMID 16306228, 25036637]; CDK4 (BioGRID) [PMID 30833542]; CDX4 (IntAct/BioGRID) [PMID 25416956]; CERS2 (BioGRID) [PMID 33961781]; CFTR (IntAct/BioGRID/HPRD) [PMID 10862786, 20861072, 31324722, 36012204]; CHEK1 (BioGRID) [PMID 30428154]; CHRNB4 (BioGRID) [PMID 31900314]; CLIP4 (BioGRID) [PMID 35271311]; CNR2 (BioGRID) [PMID 31900314]; CPE (IntAct/BioGRID) [PMID 20368287]; CRBN (BioGRID) [PMID 21232561, 34073624]; CREB1 (IntAct) [PMID 18626018].
PRKAA1 interacts with CRTC2 (BioGRID) [PMID 22462548]; CTBP1 (IntAct/BioGRID) [PMID 25416956, 31515488]; CUTA (IntAct/BioGRID) [PMID 28514442, 33961781]; DCLRE1C (IntAct/BioGRID) [PMID 26186194, 28514442, 31900314, 33961781]; DDA1 (IntAct/BioGRID) [PMID 20562859]; DOCK5 (BioGRID) [PMID 31900314]; DPYSL3 (BioGRID) [PMID 33961781]; DUSP9 (BioGRID) [PMID 28675297]; DVL2 (BioGRID) [PMID 21516116]; EDEM1 (BioGRID) [PMID 32423001]; EEF2K (HPRD) [PMID 11500364]; EFTUD2 (BioGRID) [PMID 28515276]; EGFR (BioGRID) [PMID 24797263]; EIF5B (IntAct/BioGRID) [PMID 20562859]; ELAVL1 (BioGRID) [PMID 19322201]; ENTR1 (BioGRID) [PMID 31900314]; EP300 (BioGRID) [PMID 21567395]; EPM2A (BioGRID) [PMID 21728993]; EYA4 (BioGRID) [PMID 28675297]; FANCA (BioGRID) [PMID 27449087]; FANCG (BioGRID) [PMID 27449087]; FBXW7 (BioGRID) [PMID 33658012]; FKBP5 (IntAct/BioGRID) [PMID 23455922, 25852190, 35271311]; FMR1 (IntAct/BioGRID) [PMID 20562859]; FNIP1 (BioGRID) [PMID 17028174].
PRKAA1 interacts with FNIP2 (IntAct) [PMID 18403135]; FSBP (IntAct/BioGRID) [PMID 25416956]; FXR2 (IntAct/BioGRID) [PMID 20562859]; FYN (IntAct) [PMID 31413325]; G3BP1 (IntAct/BioGRID) [PMID 20562859]; GABARAP (IntAct) [PMID 20562859]; GADD45GIP1 (BioGRID) [PMID 33961781]; GATA1 (IntAct/BioGRID) [PMID 21988832]; GLI1 (BioGRID) [PMID 25017332, 28562331]; GOLGA2 (IntAct/BioGRID) [PMID 25416956]; GRIK2 (HPRD) [PMID 8094892]; HDAC2 (BioGRID) [PMID 30737378]; HDAC5 (BioGRID) [PMID 22462548]; HLA-A (IntAct) [PMID 34591642]; HMBOX1 (IntAct/BioGRID) [PMID 25416956]; HOMEZ (IntAct/BioGRID) [PMID 25416956]; HSP90AA1 (IntAct/BioGRID/HPRD) [PMID 16306228, 22939624, 23455922]; HSP90AB1 (IntAct/BioGRID) [PMID 22939624, 23455922]; HSPA1A (HPRD) [PMID 16306228]; HSPA1B (HPRD) [PMID 16306228]; HSPA4 (BioGRID) [PMID 16306228]; HSPA5 (IntAct) [PMID 16306228]; HSPA8 (BioGRID) [PMID 32687490]; IKZF3 (IntAct/BioGRID) [PMID 25416956]; INCENP (BioGRID) [PMID 35271311].
PRKAA1 interacts with INO80E (IntAct/BioGRID) [PMID 25416956]; INS (BioGRID) [PMID 32457219]; INSIG1 (BioGRID) [PMID 30733434]; INSR (BioGRID) [PMID 25687571]; KIF16B (IntAct/BioGRID) [PMID 27107012]; KRT40 (IntAct/BioGRID) [PMID 25416956]; KSR2 (BioGRID) [PMID 35918402]; L3MBTL3 (IntAct/BioGRID) [PMID 25416956]; LAMA2 (IntAct) [PMID 19914239]; LAMTOR1 (BioGRID) [PMID 33961781, 34079125]; LAMTOR2 (BioGRID) [PMID 35831314]; LAMTOR3 (BioGRID) [PMID 35831314]; LATS1 (DIP) [PMID 25751139]; LATS2 (DIP) [PMID 25751139]; MAGEA11 (BioGRID) [PMID 33004795]; MAP1LC3A (BioGRID) [PMID 30109811]; MAP3K7 (BioGRID) [PMID 20538596, 20615388, 31995728]; MARK1 (BioGRID) [PMID 16306228]; MARK2 (BioGRID) [PMID 16306228]; MARK3 (BioGRID) [PMID 16306228]; MARK4 (BioGRID) [PMID 16306228]; MAST3 (IntAct/BioGRID) [PMID 25852190]; MCL1 (IntAct/BioGRID) [PMID 26186194, 28514442, 33961781]; MCM2 (BioGRID) [PMID 25963833]; MDM4 (BioGRID) [PMID 24190973].
PRKAA1 interacts with MDP1 (BioGRID) [PMID 28675297]; MID1IP1 (BioGRID) [PMID 33961781]; MORC4 (BioGRID) [PMID 21988832]; MRPS21 (BioGRID) [PMID 31900314]; MTCL2 (IntAct) [PMID 37340443]; MTIF2 (BioGRID) [PMID 33961781]; MTMR14 (BioGRID) [PMID 28675297]; MTOR (BioGRID/HPRD) [PMID 14970221]; MTUS2 (IntAct/BioGRID) [PMID 25416956]; MYL9 (IntAct/DIP) [PMID 17486097]; NOL11 (BioGRID) [PMID 36736316]; NOTCH1 (IntAct/BioGRID) [PMID 23022380]; NTNG2 (BioGRID) [PMID 31900314]; NTRK1 (BioGRID) [PMID 25921289]; NTRK3 (IntAct/BioGRID) [PMID 35384245]; NUAK1 (BioGRID) [PMID 16306228]; NUAK2 (BioGRID) [PMID 16306228]; NUP50 (BioGRID) [PMID 26344197]; OPTN (BioGRID) [PMID 36736316]; OR5M3 (BioGRID) [PMID 31900314]; PA2G4 (IntAct/BioGRID) [PMID 20562859]; PARP1 (IntAct/BioGRID) [PMID 20562859]; PARS2 (IntAct/BioGRID) [PMID 31900314, 32707033]; PASK (BioGRID) [PMID 22065581]; PDAP1 (BioGRID) [PMID 35831314].
PRKAA1 interacts with PDLIM5 (BioGRID) [PMID 31900314]; PEX1 (BioGRID) [PMID 36736316]; PFKFB2 (HPRD) [PMID 12853467]; PFN1 (BioGRID) [PMID 35532157]; PHC2 (IntAct/BioGRID) [PMID 25416956]; PHKG2 (IntAct/BioGRID) [PMID 28514442, 33961781]; PHPT1 (BioGRID) [PMID 28675297]; PIEZO2 (BioGRID) [PMID 31900314]; PJA2 (BioGRID) [PMID 35918402]; PLAAT4 (BioGRID) [PMID 33961781]; PLCXD2 (BioGRID) [PMID 31900314]; PLEKHA4 (BioGRID) [PMID 21988832, 31091453]; PNMA5 (IntAct/BioGRID) [PMID 25416956, 31515488]; POLR2C (BioGRID) [PMID 34079125]; POLR3K (BioGRID) [PMID 33961781]; PPARG (BioGRID) [PMID 18674809]; PPARGC1A (BioGRID) [PMID 24371122]; PPM1A (BioGRID) [PMID 20801214]; PPM1E (BioGRID) [PMID 20801214]; PPM1F (IntAct/BioGRID) [PMID 20801214]; PPP1CA (DIP) [PMID 25751139]; PPP2CA (BioGRID) [PMID 16306228, 22065577]; PPP2R1B (BioGRID) [PMID 16306228]; PRKAA2 (IntAct/BioGRID) [PMID 20562859, 20801214]; PRKAB1 (IntAct/DIP/BioGRID/HPRD) [PMID 8621713, 8626596, 8663446, 16306228, 18480843, 20562859 and 15 more].
PRKAA1 interacts with PRKAB2 (IntAct/BioGRID/HPRD) [PMID 8626596, 16306228, 20562859, 21988832, 22363791, 23455922 and 10 more]; PRKAG1 (IntAct/DIP/BioGRID/HPRD) [PMID 8621713, 8663446, 10698692, 16306228, 20562859, 21232561 and 17 more]; PRKAG2 (IntAct/BioGRID) [PMID 20562859, 23455922, 26186194, 28514442, 31900314, 32707033 and 3 more]; PRKAG3 (IntAct/BioGRID/HPRD) [PMID 8626596, 28514442, 31900314, 32707033, 33961781]; PRKAR2A (BioGRID) [PMID 35271311]; PRKN (BioGRID) [PMID 35256949, 35509820]; PSMD11 (BioGRID) [PMID 19616115]; PTP4A1 (BioGRID) [PMID 28675297]; PTP4A2 (BioGRID) [PMID 28675297]; PTPN14 (DIP) [PMID 25751139]; RAB10 (IntAct/BioGRID) [PMID 32707033]; RACK1 (BioGRID) [PMID 24166503, 26549445]; RAD54B (BioGRID) [PMID 25416956]; RAF1 (HPRD) [PMID 11971957]; RBPMS (IntAct/BioGRID) [PMID 25416956]; RFESD (BioGRID) [PMID 33961781]; RFX6 (IntAct/BioGRID) [PMID 25416956]; RIMBP3 (IntAct/BioGRID) [PMID 25416956]; ROPN1 (IntAct/BioGRID) [PMID 25416956, 31515488]; RPL35 (BioGRID) [PMID 20562859]; RPRD1B (BioGRID) [PMID 35831314]; RPTOR (BioGRID) [PMID 18439900]; SCLT1 (IntAct/BioGRID) [PMID 26638075]; SCNN1D (BioGRID) [PMID 31900314]; SCRIB (BioGRID) [PMID 33961781].
PRKAA1 interacts with SFN (BioGRID) [PMID 36736316]; SH3PXD2A (BioGRID) [PMID 36736316]; SHC1 (BioGRID) [PMID 30109811]; SIK1 (BioGRID) [PMID 16306228]; SIK2 (BioGRID) [PMID 16306228]; SIK3 (BioGRID) [PMID 16306228]; SKOR1 (BioGRID) [PMID 33961781]; SLC25A5 (IntAct/HPRD) [PMID 16306228]; SLC4A4 (BioGRID) [PMID 36736316]; SLC6A3 (BioGRID) [PMID 31900314]; SLC9A5 (BioGRID) [PMID 33961781]; SMAD4 (BioGRID) [PMID 31932471]; SND1 (IntAct/BioGRID) [PMID 20562859]; SNRK (BioGRID) [PMID 16306228]; SNX27 (BioGRID) [PMID 36736316]; SPRED1 (BioGRID) [PMID 31900314]; SRPK2 (IntAct/BioGRID) [PMID 23602568]; SSX2IP (IntAct/BioGRID) [PMID 25416956]; STAU1 (BioGRID) [PMID 36232890]; STIM2 (IntAct/BioGRID) [PMID 28514442, 33961781, 36736316]; STK11 (IntAct/BioGRID) [PMID 16912160, 22575644, 31217475, 31995728]; SUB1 (BioGRID) [PMID 35271311]; SUN2 (IntAct/BioGRID) [PMID 25852190]; SUPT16H (IntAct/BioGRID) [PMID 20562859]; TEAD1 (DIP) [PMID 25751139].
PRKAA1 interacts with TEAD2 (DIP) [PMID 25751139]; TEAD3 (DIP) [PMID 25751139]; THAP1 (IntAct/BioGRID) [PMID 25416956]; TIPARP (BioGRID) [PMID 35439318]; TLE5 (IntAct/BioGRID) [PMID 25416956]; TNS2 (BioGRID) [PMID 28675297]; TOMM34 (BioGRID/HPRD) [PMID 11913976]; TP53 (BioGRID) [PMID 29172540]; TP53BP2 (DIP) [PMID 25751139]; TRAF1 (BioGRID) [PMID 36736316]; TRAF2 (BioGRID) [PMID 36736316]; TRAF6 (BioGRID) [PMID 33172060]; TRAK2 (IntAct/BioGRID) [PMID 26186194, 28514442, 33961781]; TRIM27 (IntAct/BioGRID) [PMID 25416956]; TRIM67 (BioGRID) [PMID 36215168]; TRIP6 (IntAct/BioGRID) [PMID 25416956]; TRMT44 (BioGRID) [PMID 31900314]; TRMU (BioGRID) [PMID 33961781]; TSC2 (BioGRID) [PMID 14651849, 15261145, 28059666]; TSC22D4 (IntAct/BioGRID) [PMID 25416956]; TUBA1A (BioGRID) [PMID 16306228]; TULP3 (BioGRID) [PMID 33187986]; TXNIP (BioGRID) [PMID 23453806]; UBE2O (BioGRID) [PMID 31900314]; UBXN11 (IntAct/BioGRID) [PMID 25416956].
PRKAA1 interacts with ULK1 (IntAct/DIP/BioGRID) [PMID 20562859, 21072212, 21460634, 25686248]; ULK2 (IntAct) [PMID 20562859]; USP10 (BioGRID) [PMID 26876938, 30056112]; USP2 (BioGRID) [PMID 16306228]; VCP (BioGRID) [PMID 16306228]; VPS37B (IntAct/BioGRID) [PMID 25416956]; VPS52 (IntAct/BioGRID) [PMID 25416956]; WBP2 (DIP) [PMID 25751139]; YAP1 (IntAct/DIP) [PMID 25751139, 25751140]; YWHAB (BioGRID) [PMID 36736316]; YWHAE (DIP/BioGRID) [PMID 16306228, 25751139]; YWHAH (DIP/BioGRID) [PMID 25751139, 36736316]; YWHAZ (BioGRID) [PMID 16306228, 36736316]; ZBED1 (IntAct/BioGRID) [PMID 25416956]; ZFP37 (BioGRID) [PMID 31900314]; ZRANB1 (BioGRID) [PMID 35944360].
PRKAA1 is in a complex with ATP6V0C (CORUM) [PMID 25002183]; ATP6V0D1 (CORUM) [PMID 25002183]; ATP6V1A (CORUM) [PMID 25002183]; ATP6V1B2 (CORUM) [PMID 25002183]; AXIN1 (CORUM) [PMID 25002183]; LAMTOR1 (CORUM) [PMID 25002183]; LAMTOR2 (CORUM) [PMID 25002183]; LAMTOR3 (CORUM) [PMID 25002183]; LAMTOR4 (CORUM) [PMID 25002183]; LAMTOR5 (CORUM) [PMID 25002183]; NME1 (CORUM) [PMID 16026327]; PRKAB1 (IntAct/CORUM) [PMID 14681455, 25002183, 25412657, 30423971]; PRKAB2 (IntAct/CORUM) [PMID 14681455, 17038425, 25412657, 30423971]; PRKAG1 (IntAct/CORUM) [PMID 14681455, 17038425, 25002183, 25412657, 30423971]; PRKAG2 (IntAct) [PMID 14681455, 25412657, 30423971]; PRKAG3 (IntAct) [PMID 14681455, 25412657, 30423971]; STK11 (CORUM) [PMID 25002183].